Organism: Homo sapiens
Source: Harmonizome dataset GWASdb SNP-Phenotype Associations
Set type: phenotype
Association: gene-phenotype associations by manual GWAS curation
Measurement: genetic association by data aggregation from genome-wide association and other genetic association studies

Genes (12):
- ABCB11 (ATP binding cassette subfamily B member 11)
- CLEC12B (C-type lectin domain family 12 member B)
- THRB (thyroid hormone receptor beta)
- PLEKHG1 (pleckstrin homology and RhoGEF domain containing G1)
- CSMD1 (CUB and Sushi multiple domains 1)
- SRGAP1 (SLIT-ROBO Rho GTPase activating protein 1)
- DSCAM (DS cell adhesion molecule)
- TMEM233 (transmembrane protein 233)
- CNTN4 (contactin 4)
- SNX29 (sorting nexin 29)
- DRD2 (dopamine receptor D2)
- CDH13 (cadherin 13)

Gene set: elevated systolic blood pressure
Abnormal increase in systolic blood pressure. (Human Phenotype Ontology, HP_0004421)
Link: http://jjwanglab.org/gwasdb/gwasdb2/gwasdb2/go_trait/HP:0004421
